# ITPKA

Organism: Homo sapiens
Source: Harmonizome dataset Pathway Commons Protein-Protein Interactions
Set type: interacting protein
Association: protein-protein associations from low-throughput or high-throughput protein-protein interaction data
Measurement: association by data aggregation

inositol-trisphosphate 3-kinase A. Regulates inositol phosphate metabolism by phosphorylation of second messenger inositol 1,4,5-trisphosphate to Ins(1,3,4,5)P4. The activity of the inositol 1,4,5-trisphosphate 3-kinase is responsible for regulating the levels of a large number of inositol polyphosphates that are important in cellular signaling. Both calcium/calmodulin and protein phosphorylation mechanisms control its activity. It is also a substrate for the cyclic AMP-dependent protein kinase, calcium/calmodulin- dependent protein kinase II, and protein kinase C in vitro.[provided by RefSeq, Apr 2011] (NCBI Entrez Gene Database, 3706)

Genes (7):
ACTA1, CALM1, CAMK2A, CAMK2B, ITSN2, PRKACA, PRKCA

Link: http://www.ncbi.nlm.nih.gov/gene/3706
